Organism: Homo sapiens
Source: miEAA, NPInter mature

microRNAs (12):
hsa-miR-149-3p, hsa-miR-16-1-3p, hsa-miR-23b-3p, hsa-miR-30b-3p, hsa-miR-30d-3p, hsa-miR-30e-3p, hsa-miR-324-3p, hsa-miR-346, hsa-miR-382-5p, hsa-miR-503-3p, hsa-miR-744-3p, hsa-miR-877-3p

microRNA set: SBF1
